# growth cone

Organism: Homo sapiens
Source: Gene Ontology annotations
Aspect: cellular component
Evidence codes: IBA biological aspect of ancestor; IDA direct assay; IEA electronic annotation; ISS sequence or structural similarity; NAS non-traceable author statement; TAS traceable author statement

The migrating motile tip of a growing neuron projection, where actin accumulates, and the actin cytoskeleton is the most dynamic.

Genes annotated directly (29):
- DVL1 (dishevelled segment polarity protein 1): located in, IDA (part of neuron) PMID:19625296; IEA
- FKBP15 (FKBP prolyl isomerase family member 15): is active in, IBA | located in, IEA
- CD2AP (CD2 associated protein): is active in, IEA
- TWF2 (twinfilin actin binding protein 2): located in, IDA PMID:17910947
- CIB1 (calcium and integrin binding 1): located in, IDA PMID:21215777; IEA
- DNM2 (dynamin 2): colocalizes with, ISS
- LRRK2 (leucine rich repeat kinase 2): located in, IDA (part of neuron) PMID:19625296
- CDK5 (cyclin dependent kinase 5): located in, ISS; ISS (part of brain; part of cerebellar neuron; part of brain; part of hippocampal neuron); IEA
- FSCN1 (fascin actin-bundling protein 1): is active in, IBA | located in, ISS; IEA
- CDK5R2 (cyclin dependent kinase 5 regulatory subunit 2): is active in, IBA | located in, ISS (part of brain; part of cerebellar neuron; part of brain; part of hippocampal neuron); IEA
- MAPT (microtubule associated protein tau): located in, IDA PMID:8642405
- FMR1 (fragile X messenger ribonucleoprotein 1): located in, IDA PMID:15380484; IEA
- USP9X (ubiquitin specific peptidase 9 X-linked): located in, IDA PMID:24607389; IEA
- FSCN3 (fascin actin-bundling protein 3): is active in, IBA
- CBARP (CACN subunit beta associated regulatory protein): colocalizes with, ISS; IEA | located in, IEA
- ZNF804A (zinc finger protein 804A): located in, IDA (part of neural stem cell) PMID:27837918
- SETX (senataxin): located in, IDA PMID:21576111; IEA
- CDK5R1 (cyclin dependent kinase 5 regulatory subunit 1): is active in, IBA | located in, ISS
- STMN2 (stathmin 2): is active in, IBA | located in, IDA PMID:21215777; IEA
- DOCK7 (dedicator of cytokinesis 7): located in, TAS PMID:16982419
- SNCA (synuclein alpha): located in, IDA PMID:12958153; IEA
- OTX2 (orthodenticle homeobox 2): located in, IDA PMID:16267555
- PSEN1 (presenilin 1): located in, IDA PMID:15004326; IEA
- CTTN (cortactin): colocalizes with, ISS; IEA
- LRRTM1 (leucine rich repeat transmembrane neuronal 1): located in, IDA PMID:17667961
- RAC3 (Rac family small GTPase 3): located in, IDA PMID:16525025; IEA
- APBB1 (amyloid beta precursor protein binding family B member 1): located in, IDA PMID:12843239; IEA
- COPA (coat protein complex I subunit alpha): located in, IDA PMID:21300694; IEA
- MYO5A (myosin VA): located in, NAS PMID:10391919

Genes annotated directly: located in, ISS; IEA (22):
SHANK2, AUTS2, FRMD7, UNC5C, DPYSL3, ABITRAM, SLC2A13, SHTN1, FGF13, RASGRF1, RUFY3, TENM2, DSCAM, TUBB3, TOR1A, SYAP1, ZPR1, NRSN1, KLC1, ADGRL1, TRPV4, DBN1

Genes annotated directly: located in, IEA (77):
- GPRIN1 (G protein regulated inducer of neurite outgrowth 1)
- AMFR (autocrine motility factor receptor)
- NGFR (nerve growth factor receptor)
- RTN4R (reticulon 4 receptor)
- CCDC120 (coiled-coil domain containing 120)
- HAP1 (huntingtin associated protein 1)
- LMTK2 (lemur tail kinase 2)
- ATCAY (ATCAY kinesin light chain interacting caytaxin)
- TIAM2 (TIAM Rac1 associated GEF 2)
- LRIG2 (leucine rich repeats and immunoglobulin like domains 2)
- TBC1D24 (TBC1 domain family member 24)
- PAFAH1B1 (platelet activating factor acetylhydrolase 1b regulatory subunit 1)
- ARHGAP4 (Rho GTPase activating protein 4)
- ADCY10 (adenylate cyclase 10)
- FEZ1 (fasciculation and elongation protein zeta 1)
- EXOC6 (exocyst complex component 6)
- C9orf72 (C9orf72-SMCR8 complex subunit)
- STMN3 (stathmin 3)
- STMN4 (stathmin 4)
- PPFIA1 (PPFI scaffold protein A1)
- CSNK1E (casein kinase 1 epsilon)
- NGEF (neuronal guanine nucleotide exchange factor)
- INPP5J (inositol polyphosphate-5-phosphatase J)
- BASP1 (brain abundant membrane attached signal protein 1)
- PTPRS (protein tyrosine phosphatase receptor type S)
- WDR47 (WD repeat domain 47)
- SIRT2 (sirtuin 2)
- CNR1 (cannabinoid receptor 1)
- EXOC8 (exocyst complex component 8)
- MAPK8IP3 (mitogen-activated protein kinase 8 interacting protein 3)
- ITGA4 (integrin subunit alpha 4)
- COPG2 (coat protein complex I subunit gamma 2)
- CRMP1 (collapsin response mediator protein 1)
- PINK1 (PTEN induced kinase 1)
- DCTN2 (dynactin subunit 2)
- CBL (Cbl proto-oncogene)
- PTBP2 (polypyrimidine tract binding protein 2)
- TRPC5 (transient receptor potential cation channel subfamily C member 5)
- ENO2 (enolase 2)
- IGF2BP1 (insulin like growth factor 2 mRNA binding protein 1)
- PCDHGB1 (protocadherin gamma subfamily B, 1)
- ABL1 (ABL proto-oncogene 1, non-receptor tyrosine kinase)
- MYH10 (myosin heavy chain 10)
- NEFL (neurofilament light chain)
- ABI1 (abl interactor 1)
- CYTH2 (cytohesin 2)
- CRTAC1 (cartilage acidic protein 1)
- MAP3K12 (mitogen-activated protein kinase kinase kinase 12)
- PALLD (palladin, cytoskeletal associated protein)
- GIT1 (GIT ArfGAP 1)
- GPM6A (glycoprotein M6A)
- KIF20B (kinesin family member 20B)
- WHRN (whirlin)
- EPS8 (EGFR pathway substrate 8, signaling adaptor)
- SIGMAR1 (sigma receptor chaperone 1)
- PREX1 (phosphatidylinositol-3,4,5-trisphosphate dependent Rac exchange factor 1)
- SSH1 (slingshot protein phosphatase 1)
- CFL1 (cofilin 1)
- KIF21B (kinesin family member 21B)
- TSHZ3 (teashirt zinc finger homeobox 3)
- MYH14 (myosin heavy chain 14)
- APP (amyloid beta precursor protein)
- NDRG2 (NDRG family member 2)
- KIF21A (kinesin family member 21A)
- CALM3 (calmodulin 3)
- GDPD5 (glycerophosphodiester phosphodiesterase domain containing 5)
- ELAVL4 (ELAV like RNA binding protein 4)
- L1CAM (L1 cell adhesion molecule)
- PPP1R9B (protein phosphatase 1 regulatory subunit 9B)
- CPEB4 (cytoplasmic polyadenylation element binding protein 4)
- FLNA (filamin A)
- EXOC3 (exocyst complex component 3)
- GSK3B (glycogen synthase kinase 3 beta)
- MYO9A (myosin IXA)
- KATNB1 (katanin regulatory subunit B1)
- MAP1B (microtubule associated protein 1B)
- CTSZ (cathepsin Z)

Genes annotated directly: located in, ISS (12):
APBB2, PTPRO, CXADR, IGHMBP2, DTNBP1, THY1, SNAP25, ANG, STX3, ALS2, PTK2B, ERC2

Further genes annotated to more specific terms (28):
CDKL5, EPHA4, KIF5C, EXOC4, ARPC3, TRPV2, HSP90AA1, TRAK2, FLRT3, MAPK8IP1, TRAK1, PTCH1, EXOC7, DISC1, SCN11A, NRXN1, FKBP4, CLASP2, GAP43, BOC, LAMP5, NECTIN1, ZFYVE27, OLFM1, COBL,
HSP90AB1, MAP2, TAOK2

Identifier: GO:0030426
Parent terms: is a site of polarized growth; part of distal axon
Child terms with annotated genes: growth cone membrane (8); dendritic growth cone (8); axonal growth cone (25); central region of growth cone (3); peripheral region of growth cone (1); growth cone lamellipodium (1); growth cone filopodium (2)
